Organism: Homo sapiens
Source: Enrichr library GO Biological Process 2026
Set type: genes annotated to a Gene Ontology biological process
Resource: http://www.geneontology.org/

Genes (53):
SRGAP3, SDC2, SRGAP2B, AGO2, CHRNB2, CTTNBP2, SNX27, TNF, NEDD4, LSAMP, SLITRK2, CAMK2B, SLITRK4, SETD5, SPARC, CLN3, MDGA1, ADAM23, CDKL5, TANC1, YWHAZ, ADAM22, SPARCL1, SRGAP1, SRGAP2,
ABL1, WNT3A, GPR158, NTM, ABHD17B, ARHGAP4, PDLIM5, SRGAP2C, MEF2C, CLSTN3, RAB17, CAMK1, ABHD17A, EPHA4, IGLON5, OPCML, LGI1, NEGR1, IL1RAPL1, WNT5A, CCDC141, ABHD17C, ARHGAP22, KLK8, CTNNA2,
NEDD4L, NLGN4X, RAP2A

Set: Regulation of Synapse Organization (GO:0050807)
